Organism: Homo sapiens
Source: ChEA3 tissue library, retina
Content: genes co-expressed with the factor in samples of this tissue

Co-expressed genes (300):
TPH2 RP11-551L14.4 IKZF3 LHFPL5 UGT1A1 CHST12 ZNF66 ANKLE1 LST1 RP5-1000K24.2 TMC2 SHISAL2A ITK AL596220.1 PPP5D1P SUCLG2P4 ACSM2B ANKRD20A3P GOLGA2P11 TAC4 SLC35E3 PCDHB1 POTEC CORIN RP11-307A17.2
RGS13 MACC1 PCDHA4 SPC25 ANKS4B MX2 NXNL2 CRYBB2P1 OR7A5 LRRC74B FCN1 ALG11 FFAR4 TMEM236 KLK2 AC073065.3 TMEM213 ERVW-1 MOGAT3 MS4A10 C4orf36 TECRL GDPGP1 RPL3L ANKRD20A19P
SLC19A3 ACBD7 LINC02898 ASB4 OR11A1 GPR82 SLC14A2 C10orf53 KIR3DX1 DYNAP ATP10B FAM153B CPN2 IGFL2 FBXO24 CCDC122 PLA2G7 CFAP251 PPIAL4G AC079753.4 RP11-74M13.4 RP11-402K9.1 HYKK SPP2 BTNL9
SIGLEC10 AC004980.9 MGAT4C PLA2G4D CFAP69 B4GALNT2 NLRP11 CD226 ASB3 CYB5R4 LCLAT1 TOGARAM2 SCML4 ZC3H12D RHOH GALR1 IL12RB1 AL354828.1 TMPRSS11BNL HNRNPA1P54 ATP5MGL ZNF850 CFAP54 NECTIN4-AS1 HELB
SLC38A6 XAF1 ADAM29 CMSS1 CTC-281F24.3 CD180 ADH4 RP11-153M7.3 DNASE1L3 DELEC1 SCIMP GNRHR2 SLC11A1 TCAF2 C2orf81 CCL5 ABO ACKR2 HERC2P5 PGBD2 SH2D3A SPATA17 SHC4 VWA3B FAM221A
LCN15 RNF125 RP11-159F24.2 OLR1 SULT1B1 GTSF1 MORC4 AP002962.1 TMEM212 KIAA2012 EPPIN RP11-9J18.1 MYCBPAP FBXO15 HERC2P8 MS4A2 VNN3P SYCP1 GRAMD4P3 REXO1L1P MYLK3 SHISA9 AL023806.1 RP11-15G8.1 REL
GLIPR1L2 CYP1A2 ACSM2A EFCAB11 ZNF675 CLLU1 GPX6 KLRK1 APOL4 DNTTIP2 DNAH3 MEFV KCNJ15 PLIN5 TMEM78 WDPCP HTR3B WFDC11 APELA IQCF3 C5AR2 CYSLTR1 ELAPOR1 SFT2D2 MCM9
CCDC144A MROH7 USHBP1 ATAD3C TNFRSF9 STRC KCNJ5 UGT2B15 DLEU1 TMEM182 FRK SPINK9 SLC9A4 ASTN2 ATP5F1AP10 FAM180B L2HGDH MYORG LDHAL6CP NOS1 NFX1 OLA1P3 SPATA6L ARHGAP15 KCNMB1
ZNF670-ZNF695 LIN28A CYP46A1 SPN KLHL6 F2RL3 POU2AF1 MTRFR SIGLEC8 FFAR2 ACSF3 TBC1D8B SRD5A1 DNAH12 RP11-58E21.1 USP17L11 CLEC4E KRT26 KLRD1 ZBTB8B TRAPPC3L FIRRM KYNU PARP15 IDO2
RP11-10O17.1 WHAMMP2 WTIP ALPK1 ZNF506 FCRL5 FAM228B CD1A CCT6B CYB5R5 CCDC125 ANXA13 AGBL1 CYLC2 ORC4 TMPRSS13 FAM169BP KCNJ6 HLA-F EFCAB5 C5AR1 MUCL3 ZNF571 OR7E94P CCL22
PIK3C2G KLF8 GBP4 GSTO2 TRPM8 CLN5 GLRA3 DUX4 SKINT1L SPTLC3 XRCC2 AL356289.1 CATSPERB TMPRSS11B KLHL33 MYO1F MTND6P14 ZNF519 RP11-229P13.2 CCDC162P RP11-536C10.3 GYG2P1 ABCC9 CFAP74 AC009299.4
CDK4P1 AC156455.2 NAALADL2 ITIH6 CCNYL2 FPGT-TNNI3K LPAL2 MARK2P4 FUT2 FAM153CP RP11-15J10.8 INO80C KPNA5 CEACAM22P TRPV3 NHSL2 CCDC30 ZC3H11D EXOC3L4 AC016712.1 RP11-286N22.8 ATP9B FAM241A NEDD4 TTC34

Transcription factor: CTCFL (CCCTC-binding factor like)
